Organism: Homo sapiens
Source: miEAA, GO Annotations indirect mature

microRNAs (102):
- hsa-miR-3663-5p
- hsa-miR-3689c
- hsa-miR-371a-5p
- hsa-miR-6778-3p
- hsa-miR-6826-3p
- hsa-miR-2113
- hsa-miR-19a-5p
- hsa-miR-6790-3p
- hsa-miR-766-3p
- hsa-miR-7153-3p
- hsa-miR-6880-3p
- hsa-miR-665
- hsa-miR-5680
- hsa-miR-374b-3p
- hsa-miR-4721
- hsa-miR-335-5p
- hsa-miR-149-3p
- hsa-miR-192-5p
- hsa-miR-4524a-5p
- hsa-miR-30d-3p
- hsa-miR-718
- hsa-miR-6873-3p
- hsa-miR-4297
- hsa-miR-6894-3p
- hsa-miR-764
- hsa-miR-7107-5p
- hsa-miR-4728-5p
- hsa-miR-603
- hsa-miR-6720-5p
- hsa-miR-30e-3p
- hsa-miR-3689b-3p
- hsa-miR-4524b-5p
- hsa-miR-6512-3p
- hsa-miR-6131
- hsa-miR-4433a-3p
- hsa-miR-8485
- hsa-miR-3689a-3p
- hsa-miR-6823-5p
- hsa-miR-3909
- hsa-miR-373-5p
- hsa-miR-6808-3p
- hsa-miR-4763-5p
- hsa-miR-3127-3p
- hsa-miR-216b-3p
- hsa-miR-30b-3p
- hsa-miR-3680-3p
- hsa-miR-6848-3p
- hsa-miR-129-5p
- hsa-miR-6849-3p
- hsa-miR-6884-3p
- hsa-miR-5010-3p
- hsa-miR-7110-3p
- hsa-miR-342-3p
- hsa-miR-6831-3p
- hsa-miR-6756-3p
- hsa-miR-6799-5p
- hsa-miR-3655
- hsa-miR-5581-5p
- hsa-miR-125a-3p
- hsa-miR-377-3p
- hsa-miR-320e
- hsa-miR-557
- hsa-miR-520d-5p
- hsa-miR-19b-2-5p
- hsa-miR-372-5p
- hsa-miR-7854-3p
- hsa-miR-3934-5p
- hsa-miR-125b-5p
- hsa-miR-507
- hsa-miR-3130-3p
- hsa-miR-6817-3p
- hsa-miR-371b-5p
- hsa-miR-6747-3p
- hsa-miR-1911-3p
- hsa-miR-6852-3p
- hsa-miR-30a-3p
- hsa-miR-150-5p
- hsa-miR-6780a-5p
- hsa-miR-4762-5p
- hsa-miR-186-3p
- hsa-miR-19b-1-5p
- hsa-miR-450b-5p
- hsa-miR-1468-5p
- hsa-miR-6779-5p
- hsa-miR-6507-3p
- hsa-miR-6883-5p
- hsa-miR-2052
- hsa-miR-1273h-5p
- hsa-miR-6785-5p
- hsa-miR-6843-3p
- hsa-miR-378a-5p
- hsa-miR-4716-5p
- hsa-miR-7106-5p
- hsa-miR-5001-3p
- hsa-miR-4485-5p
- hsa-miR-758-3p
- hsa-miR-6821-3p
- hsa-miR-1234-3p
- hsa-miR-616-5p
- hsa-miR-6736-3p
- hsa-miR-5088-5p
- hsa-miR-524-5p

microRNA set: transferase activity, transferring alkyl or aryl (other than methyl) groups (GO:0016765)
